# Galloway-Mowat syndrome

Organism: Homo sapiens
Source: Alliance of Genome Resources disease annotations
Evidence codes: IAGP association of genotype and phenotype; IEA electronic annotation

A syndrome that is characterized by developmental delay, progressive microcephaly, cerebral and cerebellar atrophy with extrapyramidal involvement, and optic atrophy.

Associated genes (2):
- NUP133 (nucleoporin 133): implicated via orthology, IEA based on nup133 (Dre)
- WDR73 (WD repeat domain 73): implicated, IAGP

Further genes annotated to more specific terms (8):
- GON7 (GON7 subunit of KEOPS complex)
- LAGE3 (L antigen family member 3)
- NUP107 (nucleoporin 107)
- OSGEP (O-sialoglycoprotein endopeptidase)
- TP53RK (TP53 regulating kinase)
- TPRKB (TP53RK binding protein)
- WDR4 (WDR4 tRNA N7-guanosine methyltransferase non-catalytic subunit)
- YRDC (yrdC N6-threonylcarbamoyltransferase domain containing)

Identifier: DOID:0080694
Synonyms: CAMOS; cerebellar ataxia with mental retardation, optic atrophy, and skin abnormalities; Galloway syndrome; GAMOS; microcephaly, hiatal hernia and nephrotic syndrome; microcephaly, hiatus hernia, and nephrotic syndrome
Parent terms: is a microcephaly; is a hiatus hernia; is a syndrome; is a nephrosis; is a primary cerebellar degeneration
Child terms with annotated genes: Galloway-Mowat syndrome 6 (1); Galloway-Mowat syndrome 7 (1); Galloway-Mowat syndrome 8 (1); Galloway-Mowat syndrome 9 (1); Galloway-Mowat syndrome 10 (1); Galloway-Mowat syndrome 2 (1); Galloway-Mowat syndrome 3 (1); Galloway-Mowat syndrome 4 (1); Galloway-Mowat syndrome 5 (1)
